Organism: Homo sapiens
Source: Enrichr library CellMarker Augmented 2021
Set type: marker genes of a cell type
Resource: http://biocc.hrbmu.edu.cn/CellMarker/

Genes (14):
- CD19 (CD19 molecule)
- CD34 (CD34 molecule)
- CD38 (CD38 molecule)
- CD3D (CD3 delta subunit of T-cell receptor complex)
- CD3E (CD3 epsilon subunit of T-cell receptor complex)
- CD4 (CD4 molecule)
- CD8A (CD8 subunit alpha)
- DNTT (DNA nucleotidylexotransferase)
- IL3RA (interleukin 3 receptor subunit alpha)
- ITGAM (integrin subunit alpha M)
- KIT (KIT proto-oncogene, receptor tyrosine kinase)
- MS4A1 (membrane spanning 4-domains A1)
- PTPRC (protein tyrosine phosphatase receptor type C)
- THY1 (Thy-1 cell surface antigen)

Set: Hematopoietic cell:Bone Marrow
